Gene set: Muscle eye brain disease
Species: Homo sapiens
Database: Enrichr library Rare Diseases AutoRIF Gene Lists
Set type: genes associated with a disease
Resource: https://amp.pharm.mssm.edu/geneshot/

Genes (310):
ABO, ABR, ACD, ACE, ACR, ACTA2, ADA, ADK, ADM, ADO, AEN, AFM, AFP, AGA, AGK, AGL, AGT, AHI1, AHR, AIP, ALB, ALK, AMH, AMN, AMT,
ANG, APBB1, APBB2, APC, APP, AQP4, AQR, ARC, ARHGAP24, ARHGEF1, ARHGEF12, ARNT, ARX, ASL, ATG13, ATM, ATR, ATXN2, AUH, AVP, AXL, B3GALNT2, B4GAT1, BABAM2, BAD,
BAX, BBX, BCR, BDNF, BGN, BHMT, BHMT2, BID, BIK, BLK, BLM, BMF, BMX, BOC, BOK, BORA, BPI, BROX, BSG, BSN, BSX, BTC, BTD, BTK, C2,
C3, C6, CA1, CA3, CAD, CBL, CBLIF, CBS, CCK, CCL2, CCS, CD4, CD68, CDA, CDKL5, CEMIP2, CEP290, CHAD, CHIA, CLC, CLCN1, CNBP, CNDP2, COIL, COL18A1,
COL4A1, COL4A2, COL6A1, COLQ, CRPPA, CTC1, CTNS, CTRC, CYP1A2, CYP1B1, CYP27A1, DAG1, DBT, DCC, DCX, DDHD1, DDHD2, DMD, DMPK, DNM1L, DNMT1, DOK7, DOLK, DPM1, DPM2,
DPM3, DPT, DYSF, EGF, EOGT, EPG5, ERG, F3, FA2H, FAAH, FAM3A, FAM3B, FAM3C, FAM3D, FAS, FAU, FH, FKRP, FKTN, FLI1, FOS, GAL, GALE, GAN, GEM,
GFAP, GIGYF1, GIGYF2, GK, GLI2, GMPPB, GNE, GOLPH3, GOSR2, GRB10, HAP1, HCRT, HDAC4, HEPH, HIF1A, HLA-DQB1, HP, HTRA1, ICAM1, ICOS, IFT81, IGFBP3, IHH, IK, IL1RAPL2,
IMMT, INHA, INPP5E, INPP5K, INS, ITGA4, KCNK3, KCNK9, KIT, KL, KY, L1CAM, LAMA2, LAMA4, LAMB1, LARGE2, LBR, LMNA, LTF, LUM, MACC1, MAK, MAL, MARCO, MBNL1,
MBP, MDC1, MFN2, MKI67, MPG, MPI, MSI1, MT-ND3, MTM1, MTR, MUSK, MYC, MYOC, NAV1, NCAM1, NCAN, NDP, NES, NGF, NIN, NOTCH3, NPHP1, NPM1, NUCLEOLIN, OLAH,
OPA1, OSR1, P2RY11, PAFAH1B1, PALM, PAM, PANK2, PAX7, PCNA, PDE3A, PEX10, PEX5, PGD, PLP1, PNPLA6, POLE, POMC, POMGNT1, POMGNT2, POMK, POMT1, POMT2, POR, PRDM6, PRKN,
PRL, PRNP, PTS, PVR, RAB18, RAB3GAP1, RAB3GAP2, RAN, REN, RHO, RHOA, RIC8A, RPE, RPL31, RXYLT1, RYR1, RYR2, RYR3, S100B, SCN4A, SELENON, SELL, SIRT6, SLC22A7, SLC25A46,
SLC2A1, SLC35A1, SLITRK6, SMAD4, SOX1, SRI, ST14, STAR, TBC1D20, TBX2, TCTN3, TF, TG, TIAL1, TIFAB, TLE5, TMTC3, TNF, TNFSF4, TNN, TPM3, TPR, TRAF6, TRAPPC11, TRIM37,
TRIO, TUBB3, VAPB, VIM, WDR81, WWP1, XG, XK, YWHAE, YY1
